# thalassemia

Organism: Xenopus tropicalis
Source: Alliance of Genome Resources disease annotations
Evidence codes: IEA electronic annotation

A microcytic anemia characterized by decreased synthesis of one or more hemoglobin polypeptide chains.

Associated genes (5):
- gstm1 (glutathione S-transferase mu 1): implicated via orthology, IEA based on GSTM1 (Hsa)
- il1b (interleukin 1 beta): marker via orthology, IEA based on IL1B (Hsa)
- LOC105946938 (interleukin-1 beta-like): marker via orthology, IEA based on IL1B (Hsa)
- ppp1r15b (protein phosphatase 1 regulatory subunit 15B): implicated via orthology, IEA based on Ppp1r15a (Mmu)
- tnf (tumor necrosis factor): marker via orthology, IEA based on TNF (Hsa)

Further genes annotated to more specific terms (58):
- alb (albumin)
- apob (apolipoprotein B)
- apoe (apolipoprotein E)
- atrx (ATRX chromatin remodeler)
- azgp1 (provisional) (alpha-2-glycoprotein 1, zinc-binding (provisional))
- bcl11a (BCL11A, BAF complex component)
- cfb (complement factor B)
- col1a1 (collagen, type I, alpha 1)
- ephb4 (EPH receptor B4)
- gata1 (GATA binding protein 1)
- gh2 (growth hormone 2)
- gpx1 (glutathione peroxidase 1)
- gsr (glutathione reductase)
- gstt1 (glutathione S-transferase theta 1)
- hamp (hepcidin 1)
- hba1 (hemoglobin subunit alpha 1)
- hbe1 (hemoglobin subunit epsilon 1)
- hbe1.2 (hemoglobin subunit epsilon gene 2)
- hbg2 (hemoglobin subunit gamma 2)
- hbs1l (HBS1 like translational GTPase)
- il6 (interleukin 6)
- ins (insulin)
- lbr (lamin B receptor)
- LOC100490728 (major histocompatibility complex class I-related gene protein-like)
- LOC101734132 (Krueppel-like factor 1)
- LOC101735171 (hemoglobin subunit beta-2)
- mdfic (MyoD family inhibitor domain containing)
- mhc1-uaa (major histocompatibility complex, class I, UA alpha chain)
- mhc1-uba1.2 (major histocompatibility complex, class 1, UB alpha chain, subfamily 1, member 2)
- mhc1-uba12 (major histocompatibility complex, class 1, UB alpha chain, subfamily 12)
- mhc1-uba13 (major histocompatibility complex, class 1, UB alpha chain, subfamily 13, member 1)
- mhc1-uba13.2 (major histocompatibility complex, class 1, UB alpha chain, subfamily 13, member 2)
- mhc1-uba13.3 (major histocompatibility complex, class 1, UB alpha chain, subfamily 13, member 3)
- mhc1-uba13.4 (major histocompatibility complex, class 1, UB alpha chain, subfamily 13, member 4)
- mhc1-uba14 (major histocompatibility complex, class 1, UB alpha chain, subfamily 14)
- mhc1-uba15 (major histocompatibility complex, class 1, UB alpha chain, subfamily 15)
- mhc1-uba16 (major histocompatibility complex, class 1, UB alpha chain, subfamily 16, member 1)
- mhc1-uba16.2 (major histocompatibility complex, class 1, UB alpha chain, subfamily 16 member 2)
- mhc1-uba16.3 (major histocompatibility complex, class 1, UB alpha chain, subfamily 16, member 3)
- mhc1-uba2.2 (major histocompatibility complex, class 1, UB alpha chain, subfamily 2, member 2)
- mhc1-uba4 (major histocompatibility complex, class 1, UB alpha chain, subfamily 4)
- mhc1-uba5 (major histocompatibility complex, class 1, UB alpha chain, subfamily 5)
- mhc1-uba6 (major histocompatibility complex, class 1, UB alpha chain, subfamily 6, member 1)
- mhc1-uba7.2 (major histocompatibility complex, class 1, UB alpha chain, subfamily 7, member 2)
- mhc1-uba7.3 (major histocompatibility complex, class 1, UB alpha chain, subfamily 7, member 3)
- mhc1-uba7.4 (major histocompatibility complex, class 1, UB alpha chain, subfamily 7, member 4)
- mhc1-uba7.5 (major histocompatibility complex, class 1, UB alpha chain, subfamily 7, member 5)
- mhc1-uba7.6 (major histocompatibility complex, class 1, UB alpha chain, subfamily 7, member 6)
- mhc1-uca (major histocompatibility complex, class 1, UC alpha chain)
- mhc1-uda (major histocompatibility complex, class 1, UD alpha chain)
- mhc2-dab (major histocompatibility complex, class II, DA beta)
- mr1l (major histocompatibility complex, class I-related like)
- piezo1 (piezo-type mechanosensitive ion channel component 1)
- pon2 (paraoxonase 2)
- sftpa (surfactant, pulmonary-associated protein A)
- tert (telomerase reverse transcriptase)
- tm7sf2 (transmembrane 7 superfamily member 2)
- XB5745823 (uncharacterized XB5745823)

Identifier: DOID:10241
Synonyms: sickle-cell thalassemia with crisis; sickle-cell thalassemia without crisis; thalassemia Hb-S disease with crisis; thalassemia Hb-S disease without crisis; thalassemias
Parent terms: is a microcytic anemia; is a hemoglobinopathy; is a genetic disease
Child terms with annotated genes: alpha thalassemia (15); beta thalassemia (49); Delta-Thalassemia (5)
